regulation of DNA binding (GO:0051101)
Caenorhabditis elegans, WormEnrichr library GO Biological Process AutoRIF Predicted zscore

Set type: genes predicted for the term from their co-expression with genes already linked to it

Genes (200):
csk-1, W03G11.4, igcm-3, lin-59, pmk-3, arrd-4, ztf-6, dip-2, unc-53, fln-2, F54C8.6, hmr-1, nsy-1, R04E5.8, F26A10.2, vab-3, dep-1, B0198.3, crb-1, alg-1, ttx-1, chd-3, vab-15, sdn-1, somi-1,
shn-1, bet-2, cdh-9, jmjd-3.1, atg-2, cdh-4, efn-4, zfh-2, ajm-1, K09F5.6, gck-4, pha-4, nurf-1, ptrn-1, ncam-1, pxd-1, F26F12.3, C14A11.2, hpk-1, sax-3, zfp-1, lron-11, par-1, daf-3, cbp-1,
lgl-1, pkn-1, unc-73, C33D9.5, cam-1, tln-1, scd-1, sor-1, R03H10.2, sma-1, pqn-15, F14B4.1, egl-30, aat-3, set-16, nhr-46, lit-1, attf-4, zoo-1, unc-84, lam-2, unc-51, K10C3.4, B0250.12, kal-1,
Y64G10A.7, epn-1, unc-33, hst-3.2, dpy-23, sup-26, wdfy-3, let-526, frm-7, syg-1, pqn-41, cst-1, cdc-25.2, sup-37, jac-1, K01A2.3, rga-9, ain-2, pqn-80, syd-9, F46H5.4, chd-7, F10G8.8, vav-1, tam-1,
mig-15, kpc-1, Y75B8A.6, W06H8.6, gei-4, C24A8.6, ptp-3, gei-8, vps-50, T26C12.3, ced-11, grdn-1, egl-27, lrp-2, vab-1, B0353.1, ptp-1, nhr-25, sea-2, set-19, pis-1, dlg-1, ephx-1, dgn-1, mec-8,
pat-9, myrf-2, F52G3.1, elks-1, T09B4.5, plx-2, lin-17, syg-2, F53B3.5, din-1, hlh-30, rig-1, unc-83, dpy-22, Y43F8C.3, nlr-1, exc-7, sec-16A.2, C06B8.7, miz-1, gpb-1, ncx-3, ttyh-1, dys-1, F20C5.6,
unc-5, madd-2, apa-2, gogo-1, rho-1, ceh-20, mig-38, tol-1, ebax-1, plx-1, ldb-1, epg-7, unc-34, magi-1, src-1, lin-66, F33G12.6, inso-1, zag-1, atf-6, syd-2, dpy-27, hlb-1, tub-2, coh-1,
mig-10, unc-44, wnk-1, dpy-21, dsh-1, hmp-1, daf-19, sma-9, unc-70, sup-12, toe-4, ddr-2, lrch-1, afd-1, ten-1, Y39G10AR.11, igcm-1, rsf-1, cnt-2, F07C6.4, gap-2, toca-1, mab-20, osg-1, spc-1
